Melanocortin receptor 3 (MC3R)
Therapeutic Target Database, literature-reported target

Gene: MC3R
Synonyms: MC3-R
Class: GPCR rhodopsin
Function: Receptor for MSH (alpha, beta and gamma) and ACTH. This receptor is mediated by G proteins which activate adenylate cyclase. Required for expression of anticipatory patterns of activity and wakefulness during periods of limited nutrient availability and for the normal regulation of circadian clock activity in the brain.

Drugs by highest clinical status
Preclinical: Melanotetan II (agonist)
Investigative: SHU9119 (antagonist); MK-9 (inhibitor); C[CO-(CH2)3-CO-Pro-D-Phe-Arg-Trp-Lys]-NH2 (inhibitor); C[Nle-Glu-D-Phe-Arg-Trp-Glu]-NH2 (inhibitor); C[CO-2,3-pyrazine-CO-D-Phe-Arg-Trp-Lys]-NH2 (inhibitor); MK-11 (inhibitor); C[Nle-His-D-Nal(2')-Arg-Trp-Glu]-NH2 (inhibitor); Ac-YR[CEHdFRWC]-NH2 (inhibitor); C[Nle-Nle-D-Phe-Arg-Trp-Glu]-NH2 (inhibitor); C[Nle-His-D-Phe-Arg-Trp-Glu]-NH2 (inhibitor); C[CO-(CH2)3-CO-Pro-D-Nal(2)-Arg-Trp-Lys]-NH2 (inhibitor); C[Nle-Glu-D-Nal(2')-Arg-Trp-Glu]-NH2 (inhibitor); Ac-R[CEHdFRWC]-NH2 (inhibitor); Tic-D-Phe-Arg-2-Nal-NHCH3 (inhibitor); Ac-dR[CEHdFRWC]-NH2 (inhibitor); C[Nle-Asp-D-Nal(2')-Arg-Trp-Glu]-NH2 (inhibitor); C[CO-(CH2)2-CO-Nle-D-Phe-Arg-Trp-Lys]-NH2 (inhibitor); Ac-YK[CEHdFRWC]-NH2 (inhibitor); MK-10 (inhibitor); Ac-[CEHdFRWC]-NH2 (inhibitor); Ac-His-D-Phe-Arg-2-Nal-NHCH3 (inhibitor); Ac-YR[CEHdFRWC]SPPKD-NH2 (inhibitor); Ac-Tyr-D-Phe-Arg-2-Nal-NHCH3 (inhibitor); C[Nle-Val-D-Phe-Arg-Trp-Glu]-NH2 (inhibitor); C[Nle-Pro-D-Nal(2')-Arg-Trp-Glu]-NH2 (inhibitor); C[Nle-Pro-D-Phe-Arg-Trp-Glu]-NH2 (inhibitor); C[Nle-Gln-D-Phe-Arg-Trp-Glu]-NH2 (inhibitor); C[CO-2,3-pyrazine-CO-D-Nal(2)-Arg-Trp-Lys]-NH2 (inhibitor); Ac-YCit[CEHdFRWC]-NH2 (inhibitor); C[Nle-Arg-D-Nal(2')-Arg-Trp-Glu]-NH2 (inhibitor); Ac-YRMEHdFRWG-NH2 (inhibitor); C[Nle-Gln-D-Nal(2')-Arg-Trp-Glu]-NH2 (inhibitor); C[Nle-Val-D-Nal(2')-Arg-Trp-Glu]-NH2 (inhibitor); C[Nle-Arg-D-Phe-Arg-Trp-Glu]-NH2 (inhibitor); Ac-YR[CEH(d-2alpha-Nal)RWC]-NH2 (inhibitor); C[CO-o-C6H4-CO-Pro-D-Nal(2)-Arg-Trp-Lys]-NH2 (inhibitor); AEKKDEGPYRMEHFRWGSPPKD (inhibitor); Ac-YRMEHdFRWGSPPKD-NH2 (inhibitor); Ac-Nle-c[Asp-His-DNal(2')-Pro-Trp-Lys]-NH2 (inhibitor); NDP-SYSMEHFRWGKPVG (inhibitor); GPYRMEHFRWGSPPKD-NH2 (inhibitor); C[Nle-Nle-D-Nal(2')-Arg-Trp-Glu]-NH2 (inhibitor); Ac-YR[CEH(pCl-dF)RWC]-NH2 (inhibitor); Ac-YR[CEH(pF-dF)RWC]-NH2 (inhibitor); C[CO-(CH2)2-CO-Nle-D-Nal(2)-Arg-Trp-Lys]-NH2 (inhibitor); Ac-YRC(Me)*EHdFRWC(Me)NH2 (inhibitor); MT-II (agonist)
